# GO0015057 thrombin receptor activity

Organism: Homo sapiens
Source: miEAA, miRWalk GO mature

microRNAs (3):
hsa-let-7a-5p hsa-miR-877-3p hsa-miR-1-3p
